Organism: Homo sapiens
Source: Enrichr library lncHUB lncRNA Co-Expression
Set type: genes whose expression correlates most with the named gene across public RNA-seq samples
Resource: https://amp.pharm.mssm.edu/lnchub/

Genes (100):
FZR1, E4F1, LMNB2, CTU2, MIB2, ZNF777, CTDP1, BANP, ZNF414, SCAF1, NDOR1, YJU2, ABHD17A, POLR2E, RPUSD1, ZBTB45, ZNF628, SLC39A3, WDR18, ATAD3A, ZBTB17, SETD1A, TIMM44, MBD3, HGS,
NCLN, REXO1, SGTA, BRAT1, SF3A2, TIMM13, CLPP, MED16, ZNF282, TCF3, CCDC124, MON1A, HDGFL2, SPPL2B, AP5Z1, TELO2, APBA3, ZNF775, MIER2, TMEM259, RNF126, CACTIN, ARMC6, THOP1, INPP5E,
RANBP3, SNAPC4, DHX37, TRMT1, CSNK1G2, LSM7, ZNF653, AP3D1, DAPK3, DOHH, ADAT3, ZNF598, RPAP1, TBL3, RPUSD2, BTBD2, STK11, TAF6L, PIAS4, ZNF668, CDC34, TSSK6, FARSA, DOT1L, TRMT61A,
PPAN-P2RY11, DUS3L, KHSRP, KATNB1, NELFB, ANAPC2, SAFB, ABHD16B, DHX30, LRWD1, MAP2K7, CHAF1A, POLRMT, MLLT1, NDUFS7, TOP3B, ZNF324B, ZNF574, GNB1L, WDR24, EDC4, PPAN, SIRT6, MAP2K2, POLD1

Gene set: CACTIN-AS1
